Organism: Homo sapiens
Source: Enrichr library DisGeNET
Set type: genes associated with a disease
Resource: https://www.disgenet.org

Genes (11):
- XRS (X-ray sensitivity)
- GHRHR (growth hormone releasing hormone receptor)
- CDKN2A (cyclin dependent kinase inhibitor 2A)
- XRCC3 (X-ray repair cross complementing 3)
- BAP1 (BRCA1 associated deubiquitinase 1)
- MCM2 (minichromosome maintenance complex component 2)
- PTEN (phosphatase and tensin homolog)
- HRAS (HRas proto-oncogene, GTPase)
- CDK4 (cyclin dependent kinase 4)
- ING2 (inhibitor of growth family member 2)
- IGFBP2 (insulin like growth factor binding protein 2)

Gene list: Dysplastic Nevus Syndrome
